microRNA set: dolichyl-phosphate beta-glucosyltransferase activity (GO:0004581)
Species: Homo sapiens
Database: miEAA, GO Annotations indirect mature

microRNAs (1):
- hsa-miR-24-3p
